Gene set: pm1(WBbt:0003744)
Species: Caenorhabditis elegans
Database: WormEnrichr library Anatomic Associations WormBase 2018
Set type: genes associated with an anatomical structure

Genes (17):
ceh-22, ceh-34, des-2, hlh-29, inx-1, inx-10, inx-11, inx-20, inx-6, inx-7, inx-8, K05B2.2, lev-11, ncs-1, prdx-2, rga-3, ser-2
